# junctional epidermolysis bullosa

Organism: Homo sapiens
Source: Harmonizome dataset DISEASES Text-mining Gene-Disease Association Evidence Scores
Set type: disease
Association: gene-disease associations from automated text-mining of biomedical literature
Measurement: association by text-mining

Xref MGI. (Human Disease Ontology, DOID_3209)

Genes (44):
- LAMB3 (laminin subunit beta 3)
- LAMC2 (laminin subunit gamma 2)
- COL17A1 (collagen type XVII alpha 1 chain)
- ITGB4 (integrin subunit beta 4)
- ITGA6 (integrin subunit alpha 6)
- LAMA3 (laminin subunit alpha 3)
- MED10 (mediator complex subunit 10)
- ASB14 (ankyrin repeat and SOCS box containing 14)
- LAMC1 (laminin subunit gamma 1)
- LAMB2 (laminin subunit beta 2)
- COL7A1 (collagen type VII alpha 1 chain)
- APLF (aprataxin and PNKP like factor)
- CD1B (CD1b molecule)
- KRT9 (keratin 9)
- WARS1 (tryptophanyl-tRNA synthetase 1)
- BHLHE22 (basic helix-loop-helix family member e22)
- CELSR3 (cadherin EGF LAG seven-pass G-type receptor 3)
- AMBN (ameloblastin)
- CKAP5 (cytoskeleton associated protein 5)
- ZNF436 (zinc finger protein 436)
- GPR83 (G protein-coupled receptor 83)
- ITGA3 (integrin subunit alpha 3)
- DST (dystonin)
- LAMA2 (laminin subunit alpha 2)
- GBE1 (1,4-alpha-glucan branching enzyme 1)
- CD151 (CD151 molecule (Raph blood group))
- PLOD1 (procollagen-lysine,2-oxoglutarate 5-dioxygenase 1)
- FLG (filaggrin)
- ACHE (acetylcholinesterase (Yt blood group))
- KRT1 (keratin 1)
- AMELY (amelogenin Y-linked)
- KRT5 (keratin 5)
- AMELX (amelogenin X-linked)
- FN1 (fibronectin 1)
- AFP (alpha fetoprotein)
- TGM1 (transglutaminase 1)
- CD81 (CD81 molecule)
- DSP (desmoplakin)
- LAMB1 (laminin subunit beta 1)
- STS (steroid sulfatase)
- KRT14 (keratin 14)
- CD79A (CD79a molecule)
- FURIN (furin, paired basic amino acid cleaving enzyme)
- GLB1 (galactosidase beta 1)
